Liver failure acute infantile
Homo sapiens, Enrichr library Rare Diseases AutoRIF ARCHS4 Predictions

Set type: genes associated with a disease
Resource: https://amp.pharm.mssm.edu/geneshot/

Genes (200):
CYP4F12, OAT, NOP16, G6PC1, APOC1, PCBD1, VDAC2, REEP6, AIMP2, FH, ECI2, GHITM, SEC13, CCT8, KARS1, ALB, KHK, MGST2, NHP2, ACAT1, NDUFV1, SEC16B, PON1, SLC28A1, CREB3L3,
SLC25A10, PYCR1, GBA3, PRAP1, GJB1, SERPINC1, PSMG1, ORM2, SULT1A2, ATP5F1C, F2, RSL1D1, AIFM1, SNRPB, SERPINF2, PCYT2, GLYCTK, PAH, PCCB, HSD17B6, SLC27A2, GPT, PEPD, DHRS11, SPR,
OTC, AURKAIP1, PSMB1, SERPINA1, EHHADH, MRPL24, PSMC2, PSMA5, EIF6, RAN, MTHFD2, PCK1, CES2, SORD, MTTP, MRPS27, ATP5PB, YIF1A, AGXT, ACAA2, TUBG1, TMEM141, PRDX1, ALDH18A1, ANGPTL3,
VDAC1, CYP2C18, CYC1, SLC39A5, AHCY, MAT1A, UGT1A4, NOLC1, DDT, NR1I2, SDHA, ANG, NAT2, HPN, IARS1, CERS2, PCK2, PSMA3, SLC38A3, FGL1, CYP2C9, HPD, ABCG8, COQ9, TST,
SLC39A14, MRPL12, ACOX2, ATP5F1B, A1CF, FASTKD4, PPIA, AMBP, ECH1, HAX1, POR, CCT4, PLG, NR1H4, HSPA9, PROC, EIF4EBP1, CDC123, ITIH1, ASL, CPB2, MRPS7, SEPHS2, ETFA, MRPL28,
PLA2G12B, ISOC2, GART, APOH, STOML2, HPR, SLC25A5, TMED2, POLD2, NME1, GOLT1A, PDHA1, HSPD1, PDIA6, TUFM, PA2G4, UQCRC1, CYP4F2, ACY1, DCXR, C1QBP, HAO1, IMPDH2, HSD17B10, LMAN2,
HNF4A, EIF3I, SLC22A7, PRDX4, CMBL, APOC3, PHB1, MTHFD1, UBE2L3, SDHB, TM4SF5, MRPL37, CCT6A, RPN2, ALDH4A1, NPM1, SLC2A2, HPX, APOC4-APOC2, HNRNPF, SERPINA4, PRODH2, KNG1, PSMB5, PPIB,
CCT5, SLC25A15, MDH2, PRDX6, XRCC6, NME2, CBR1, AK2, AADAC, UGT2B7, VTN, PSMA2, ECHS1, SHMT1, IFRD2, CCT3, CYP2J2, FUCA2, TIMM23, TRAP1, ALG3, PRDX3, CCT7, ATIC, MOGAT2
